Organism: Saccharomyces cerevisiae
Source: YeastEnrichr library InterPro Domains 2019
Set type: genes whose proteins contain a domain or belong to a family

Genes (14):
ARD1, ELP3, GCN5, GNA1, HAT1, HPA2, HPA3, KRE33, MAK3, NAT3, NAT4, NAT5, PAA1, SPT10

Set: GNAT domain
